Disease: Perrault syndrome
Species: Homo sapiens
Database: Rat Genome Database disease ontology annotations
Description: A syndrome that is characterized by sensorineural hearing loss and ovarian failure.
Identifier: DOID:0050857
Parent terms: is a autosomal recessive disease; is a gonadal dysgenesis; is a syndrome; is a Deafness
Child terms with annotated genes: Perrault syndrome 7 (1); Perrault syndrome 2 (1); Perrault syndrome 6 (1); Perrault Syndrome 5 (1); Perrault Syndrome 3 (1); Perrault Syndrome 1 (7); Perrault Syndrome 4 (1)
Evidence codes: IAGP association of genotype and phenotype; ISS sequence or structural similarity

Genes annotated directly (5):
- CLPP (caseinolytic mitochondrial matrix peptidase proteolytic subunit): ISS from MouseDO
- HARS2 (histidyl-tRNA synthetase 2, mitochondrial): IAGP from ClinVar PMID:21464306; IAGP from ClinVar PMID:25741868
- HSD17B4 (hydroxysteroid 17-beta dehydrogenase 4): IAGP from ClinVar PMID:10400999; IAGP from ClinVar PMID:11810648; IAGP from ClinVar PMID:17576681; 5 more
- LARS2 (leucyl-tRNA synthetase 2, mitochondrial): IAGP from ClinVar PMID:23541342
- TWNK (twinkle mtDNA helicase): IAGP from ClinVar PMID:25355836; IAGP from ClinVar PMID:25741868; IAGP from ClinVar PMID:26970254

Further genes annotated to more specific terms (6):
FSHR, FBN1, GPN2, MRPL49, DAP3, ERAL1
